Gene list: idioblast
Species: Homo sapiens
Database: Harmonizome dataset TISSUES Text-mining Tissue Protein Expression Evidence Scores
Description: A plant cell committed to develop into a cell type that differs from the surrounding tissue. (BRENDA Tissue and Enzyme Source Ontology, BTO_0001180)
Set type: tissue
Association: protein-tissue associations from automated text-mining of biomedical literature
Measurement: association by text-mining

Genes (16):
HAO2, HAO1, ESYT1, GLDC, CASD1, ATP6V0A1, GALP, CYP20A1, KLHL27, CASQ1, CASQ2, CTSA, ATP11A, GUSB, CAT, RNASEH2A
